# negative regulation of filamentous growth

Organism: Candida tropicalis MYA-3404
Source: Gene Ontology annotations
Aspect: biological process
Evidence codes: IEA electronic annotation

Any process that decreases the frequency, rate or extent of the process in which a multicellular organism or a group of unicellular organisms grow in a threadlike, filamentous shape.

Genes annotated directly: acts upstream of or within, IEA (24):
HSL1 PGA26 CLG1 CTRG_00903 PDE2 SSN3 NMA111 CAK1 CLN3 CDC6 CTRG_01834 CPP1 CDC28 NRG1 CDC7 RME1 DBF4 CTRG_00688 PES1 GIN4 BCY1 HSP90 CCN1 ESA1

Further genes annotated to more specific terms (49):
DOA1, SET3, GPR1, RBD1, GAL10, HAL9, CTRG_05504, HAT2, TPK1, FKH2, CHS7, RAD52, SCH9, CTRG_05638, CTRG_04439, HAP5, RAD51, CTRG_04213, CRK1, CTRG_02821, SPT3, PHO81, GPI19, HST3, SNF1,
HAT1, SFL2, SKO1, ZCF13, CTRG_03210, RTT109, HOS2, TYE7, HOG1, BCR1, WOR2, SNT1, RFG1, RGD1, RIM101, ZCF8, SOH1, RAP1, RFX2, PGA1, SFL1, RGT1, STD1, TRX1

Identifier: GO:0060258
Parent terms: is a regulation of filamentous growth; is a negative regulation of growth
Regulates: negatively regulates filamentous growth
Child terms with annotated genes: negative regulation of filamentous growth of a population of unicellular organisms (53)
